AM630
Homo sapiens, Probes & Drugs

Targets (8):
- CYP3A4 (cytochrome P450 family 3 subfamily A member 4): biochemical pActivity 5.3
- LEF: biochemical pActivity 4.5
- ALDH1A1 (aldehyde dehydrogenase 1 family member A1): biochemical pActivity 5.3
- CYP1A2 (cytochrome P450 family 1 subfamily A member 2): biochemical pActivity 4.8
- CNR1 (cannabinoid receptor 1): biochemical pActivity 5.29; cellular pActivity 5.68
- TSHR (thyroid stimulating hormone receptor): biochemical pActivity 5.2
- CNR2 (cannabinoid receptor 2): biochemical pActivity 7.57
- RECQL (RecQ like helicase): biochemical pActivity 5.1
